Gene list: TBP-class protein binding (GO:0017025)
Species: Saccharomyces cerevisiae
Database: YeastEnrichr library GO Molecular Function 2018
Set type: genes annotated to a Gene Ontology molecular function

Genes (18):
- MED8 (RNA polymerase II mediator complex subunit MED8)
- MOT1 (DNA-binding ATPase)
- NCB2 (negative cofactor 2 transcription regulator complex subunit NCB2)
- RPT1 (proteasome regulatory particle base subunit RPT1)
- RPT2 (proteasome regulatory particle base subunit RPT2)
- RPT3 (proteasome regulatory particle base subunit RPT3)
- RPT4 (proteasome regulatory particle base subunit RPT4)
- RPT5 (proteasome regulatory particle base subunit RPT5)
- RPT6 (proteasome regulatory particle base subunit RPT6)
- RRN11 (Rrn11p)
- RRN7 (Rrn7p)
- RRN9 (Rrn9p)
- SPT8 (SAGA complex subunit SPT8)
- SUA7 (transcription factor SUA7)
- TAF1 (histone acetyltransferase)
- TAF12 (Taf12p)
- TOA1 (transcription initiation factor IIA large subunit)
- TOA2 (transcription initiation factor IIA subunit gamma)
